# PDK3

Organism: Homo sapiens
Source: Harmonizome dataset KEA Substrates of Kinases
Set type: kinase
Association: substrate-kinase associations from low-throughput or high-throughput phosphoproteomics data
Measurement: association by data aggregation

pyruvate dehydrogenase kinase, isozyme 3. The pyruvate dehydrogenase (PDH) complex is a nuclear-encoded mitochondrial multienzyme complex that catalyzes the overall conversion of pyruvate to acetyl-CoA and CO(2). It provides the primary link between glycolysis and the tricarboxylic acid (TCA) cycle, and thus is one of the major enzymes responsible for the regulation of glucose metabolism. The enzymatic activity of PDH is regulated by a phosphorylation/dephosphorylation cycle, and phosphorylation results in inactivation of PDH. The protein encoded by this gene is one of the three pyruvate dehydrogenase kinases that inhibits the PDH complex by phosphorylation of the E1 alpha subunit. This gene is predominantly expressed in the heart and skeletal muscles. Alternatively spliced transcript variants encoding different isoforms have been found for this gene. [provided by RefSeq, Mar 2010] (NCBI Entrez Gene Database, 5165)

Genes (2):
- PDHA1 (pyruvate dehydrogenase E1 subunit alpha 1)
- PDHA2 (pyruvate dehydrogenase E1 subunit alpha 2)

Link: http://www.ncbi.nlm.nih.gov/gene/5165
